Compound: Tadalafil
Species: Homo sapiens
Database: DSigDB
Evidence: text mining of abstracts

Genes named with it (14):
- ALDH7A1 (aldehyde dehydrogenase 7 family member A1): PMID 21504142, 22469265, 21762988, 23369145, 22759639, 21048284
- GCK (glucokinase): PMID 23782459, 20973135, 23876588, 24520664, 21244606, 23089343
- BBS9 (Bardet-Biedl syndrome 9): PMID 24019575, 23416369, 23435913, 23747491, 24309556
- OPTN (optineurin): PMID 19185976, 19185976, 23765639, 23765639, 21290241
- EDN1 (endothelin 1): PMID 24407182, 22311911, 21812935, 23997048, 24387049
- AURKB (aurora kinase B): PMID 21768131, 21768131, 22798047, 20599254, 21290241, 20487244
- LARP1 (La ribonucleoprotein 1, translational regulator): PMID 21243762, 21735653, 23757969, 21143421, 21707928
- SEPTIN3 (septin 3): PMID 21243762, 23757969, 23035781, 24119319, 21143421, 21707928
- SERPINF2 (serpin family F member 2): PMID 22816778, 23683904, 23266759, 23435913, 20383346
- INS (insulin): PMID 20535445, 21681286, 23873283, 20852754, 21069103, 20664824
- PDE5A (phosphodiesterase 5A): PMID 24878583, 22592761, 24666765, 24125113, 22776546, 22971615
- DDR2 (discoidin domain receptor tyrosine kinase 2): PMID 21855209, 20205489, 21711479, 21056623, 24419925, 21316088
- CDT1 (chromatin licensing and DNA replication factor 1): PMID 21552528, 21552528, 21552528, 23219525, 23219525, 22578167
- SIL1 (SIL1 nucleotide exchange factor): PMID 23926681, 22741450, 21868743, 20973135, 24520664, 22996758
